Organism: Homo sapiens
Source: miEAA, miRTarBase mature

microRNAs (4):
hsa-miR-1226-3p hsa-miR-30a-5p hsa-miR-335-5p hsa-miR-30c-5p

microRNA set: IDH1
